Organism: Homo sapiens
Source: Harmonizome dataset HMDB Metabolites of Enzymes
Set type: metabolite
Association: protein-metabolite associations by manual literature curation
Measurement: association by literature curation

Genes (34):
- APOA1 (apolipoprotein A1)
- APOA4 (apolipoprotein A4)
- APOA5 (apolipoprotein A5)
- APOB (apolipoprotein B)
- APOC3 (apolipoprotein C3)
- APOE (apolipoprotein E)
- CD36 (CD36 molecule (CD36 blood group))
- CEL (carboxyl ester lipase)
- CES1 (carboxylesterase 1)
- CETP (cholesteryl ester transfer protein)
- CPT1A (carnitine palmitoyltransferase 1A)
- CPT1B (carnitine palmitoyltransferase 1B)
- CPT2 (carnitine palmitoyltransferase 2)
- DGAT1 (diacylglycerol O-acyltransferase 1)
- DGAT2 (diacylglycerol O-acyltransferase 2)
- LIPA (lipase A, lysosomal acid type)
- LIPC (lipase C, hepatic type)
- LIPE (lipase E, hormone sensitive type)
- LIPF (lipase F, gastric type)
- LIPG (lipase G, endothelial type)
- LPL (lipoprotein lipase)
- MGLL (monoglyceride lipase)
- MOGAT1 (monoacylglycerol O-acyltransferase 1)
- MOGAT2 (monoacylglycerol O-acyltransferase 2)
- MOGAT3 (monoacylglycerol O-acyltransferase 3)
- MTTP (microsomal triglyceride transfer protein)
- P4HB (prolyl 4-hydroxylase subunit beta)
- PLB1 (phospholipase B1)
- PNLIP (pancreatic lipase)
- PNLIPRP1 (pancreatic lipase related protein 1)
- PNLIPRP2 (pancreatic lipase related protein 2 (gene/pseudogene))
- PNPLA3 (patatin like domain 3, 1-acylglycerol-3-phosphate O-acyltransferase)
- PNPLA4 (patatin like domain 4, phospholipase and triacylglycerol lipase)
- SLC27A1 (solute carrier family 27 member 1)

Gene set: TG(22:0/22:4(7Z,10Z,13Z,16Z)/22:5(7Z,10Z,13Z,16Z,19Z))
Link: http://www.hmdb.ca/metabolites/HMDB46803
